Organism: Homo sapiens
Source: TargetScan Human 7.2
Method: predicted from conserved seed matches in 3' UTRs; 8mer sites are usually the strongest, then 7mer-m8 and 7mer-A1

Predicted targets whose best site is 7mer-a1 (178):
ACVR2A ACVR2B ADAMTS5 AEBP2 AFF1 AGO4 AHDC1 APPBP2 ARGLU1 ARHGEF40 ARL10 ARL5B ARRB1 ATG7 BAZ2B BRPF3 C19orf25 CACNA1A CACNA2D1 CADM1 CASP3 CCAR2 CCNYL1 CDK8 DACH1
DEK DENND6A DGKE DLG3 DLST DMRT2 EBF1 EBF2 EDC3 EIF3J EIF4EBP2 ELF2 EN2 ENSG00000270299 ERBB4 FAM219B FGF10 FOSL2 FOXE1 FRS2 GAB2 GID4 GINS2 GLCCI1 GLTP
GPHN GRHPR GRID1 H2AX H6PD HIF1A HIPK1 HIPK3 HOXA13 HOXD12 HSPA4L IER5L INO80 IPMK IPO8 IQSEC1 KAT6B KDM5A KDM5C KLF12 KLHL18 KPNA3 LCOR LGI4 LIMS1
LNPEP LONRF3 LRATD1 MAPK6 MARCKS MBTD1 MCTP1 MEGF11 MICAL3 MIER3 MINDY2 MTCL3 MYO1C NBR1 NCBP3 NEUROD1 NFAT5 NFIA NFIB NIPBL NOVA1 NPFFR1 NR3C1 NRG2 PAN3
PARP2 PATZ1 PCGF3 PCNX1 PDAP1 PHF5A PLEKHM1 PLXNA4 POPDC1 PPM1A PPP6R3 PSME3 PTGFRN PTPN4 RAB22A RAB3GAP1 RASSF8 RB1CC1 RGMA RIMS4 RNF126 RNF150 RNF38 RPRD1B RRM1
RUVBL1 SAMD12 SCRN1 SCYL2 SERTAD4 SEZ6L2 SFSWAP SGSM2 SGTA SHANK2 SIM1 SLC23A2 SLC4A8 SLX4 SNAP25 SNTB2 SNX30 SOCS6 SOX5 SPRED1 SRGAP3 SRSF6 STAG1 SV2A TBC1D4
TCEAL3 TCEAL5 TCF12 TENT4B TERF2 THAP1 TJP1 TMEM132C TNRC6B TRPC7 TSPAN31 UBE2R2 USP39 USP49 VANGL1 VDAC2 VEZF1 VIM WDR55 WWC1 XRN1 YARS2 YIPF5 YWHAH ZBTB20
ZFPM2 ZNF746 ZRANB1

Predicted targets whose best site is 7mer-m8 (237):
LMAN2L, SLCO3A1, RHBDL3, HNRNPUL1, PDE3A, NEBL, PHOX2B, TMEM198, NUP188, ENSG00000260007, RUBCNL, MTCL2, PSMF1, CAMK2N1, ANO10, CSRNP1, ADAMTSL3, FAM222B, SCN3B, FRMPD3, NOVA2, SCN1B, CBFA2T2, OSBP2, PTP4A1,
HOXD11, CTSH, EZH2, NXN, TEAD1, SLF2, RIMKLA, ZNF282, SDC3, ZNRD2, SHFL, ADGRL1, SOBP, SLC17A7, EFNB3, RIMS3, ZNF354C, ATG9B, NKAIN1, MOGS, ZMYND11, MINK1, CACUL1, BTG1, PLCH2,
NTM, TRPC5, DUSP16, SOX4, ZNF226, ZFHX3, ZC3H7B, GBX2, LZTS1, AMER1, HMGA1, ST3GAL6, RBPJ, KIAA1217, PLD2, JMJD1C, ENC1, CHMP7, KIF13A, QSOX1, C6orf47, GPRIN3, GTPBP1, RELA, NETO1,
SEMA6A, USP14, SLC6A17, DTX1, RSPO4, CD2AP, FOXD1, PEDS1, PHKG2, TUBB6, ST3GAL2, CYB5R1, SH3GL1, TAF10, IGF2BP1, TRIM13, ILDR2, TBL1X, MLLT6, FLNB, MTUS2, MAP2K7, PPARGC1B, PLAGL2, VSIR,
CDR2L, PHB2, LHFPL3, ANKFY1, SLC20A1, FBXO41, KCNK3, MXD1, TOM1, SFXN2, WEE1, CTIF, GAPT, NEXMIF, CBX5, VPS26A, MARK2, HAUS5, PER1, PHF20, TBL3, SULF2, PIGG, GRB7, CCNL2,
STOX2, PITPNM3, ID3, PEDS1-UBE2V1, UNC5A, IP6K1, BAG1, MLXIP, GGCX, RAVER1, CAMTA2, MBTPS2, SYNGR3, DEPDC5, PROX1, SCRT1, PELI3, TAOK1, NBEA, SYS1, SLC22A23, ZBTB47, PER2, MPRIP, DNMT3A,
FBXO10, TOM1L2, SMG1, NPPC, KIF21B, HAP1, PRP4K, FIGN, B3GNT4, KREMEN1, LENG8, GNAI2, BYSL, CLMP, TCF7L1, TMEM40, NPTX1, RNF222, MSH6, KMT2C, UPF2, TCF4, YPEL4, GIT1, AFF3,
COTL1, ZBTB4, TNIK, ANKRD13B, IQSEC2, UBE2Q1, STXBP6, SRRM4, MSI1, RNF24, CELF5, ONECUT2, NCOA1, SEMA4C, IGLON5, TSR1, CELSR3, UBE2V1, MYEF2, RSF1, FADS1, ARHGAP35, MEX3A, VPS26B, KIAA0930,
ZNF74, REPIN1, MOCS1, CCNE1, CINP, ZBTB44, FCMR, FSD1, CDK14, MAPKBP1, RPUSD1, THRA, PACS1, NSUN3, CALML4, CDK19, SMURF1, AZGP1, PPFIA4, GMPPB, KCNH1, SFMBT2, BPNT2, GPR3, FRMD4A,
ARFGEF2, SLC6A8, GAS7, ENSG00000267952, ENSG00000258311, SLC38A1, GALNTL6, ZEB2, TMEM181, FOSB, DAAM2, NNAT

Predicted targets whose best site is 8mer (290):
HS6ST3 EBPL FOXC1 RDH8 PAQR3 USP10 BAZ1B ITM2C ZFAT ADRA2A KIAA1958 ST6GALNAC5 SEPTIN11 HK1 SPEG PEG10 TCF3 EPHA8 RALY KANK1 RAB11A GNG2 MGAT5B NLGN2 SCN8A
SH2B3 FERMT2 ARL6IP5 SNCAIP TTLL12 BNIP3L SEH1L PLLP GK5 SENP1 SYT13 KDELR2 KMT5B PTK2 SLC10A7 LIMCH1 HMGXB4 HDAC4 HTRA2 GATAD2B GABRB1 PABPC1L2A DNAAF19 ZNF609 RIBC1
SORBS2 PRSS46P ZKSCAN4 ZNF385A UNC5D SH3GL2 LIN52 KAT6A ZNF584 CLIP1 PRPF40A ADGRL3 ASXL2 MON1B LINC02453 DVL2 CASTOR2 RTL6 NSMF ADCYAP1R1 PPIP5K1 PDIK1L CNOT6L TRUB2 FAHD2A
ZNF784 ERI1 RPS6KA1 TP53INP2 DNAJB6 NFIX MCU CLN5 MIMS2 SOX12 EIF4EBP1 SLC30A1 SIGLECL1 FAM169A SZRD1 NAPG DAPK2 FOXK1 RELCH ZNF148 FEM1C SIX5 TP53BP2 ENOX2 LSM14A
SIRT1 THAP11 MXD4 LHX1 ANK1 ARHGEF3 AMIGO1 XPR1 ZER1 E2F2 PIP4K2C TMOD2 TET2 RALGPS1 CLCN2 VPS37A DCUN1D4 CCDC186 FOXP4 THRB UIMC1 TMEM38B TNFSF4 SESN3 PSTPIP1
ZCCHC14 PMVK CREB3L2 GATAD2A PDK1 JMJD8 PABPC1L2B SFMBT1 RTN4RL2 VWC2L MMAB PAX5 ROBO1 SCAI PCMTD1 KNTC1 SLC16A2 LIMK1 AGO1 NSFL1C NINJ1 C12orf43 CCDC85C RABL2B LZTS3
ARHGAP42 KBTBD4 ZMIZ1 CLOCK WNK2 ST6GALNAC4 ASXL3 ADGRA2 TNFAIP8 PPP1R3F SOX9 CLK3 SIN3A DNAJC15 PAPPA DHDDS SNCB TMTC4 RMND5A VAPB LMAN1 IFT70A KIF26A LYPLA1 PDP1
RIMS2 ZNF275 RBBP4 SLC25A26 STXBP5 DTX4 SNIP1 EXT1 RARA BCL9L PPARD FNDC8 HIF1AN AKAP11 ANKRD54 PRMT7 PTPN11 ZNF607 ARRDC3 ANKS6 MON2 SLC35F1 PARP8 CABLES2 HRK
PWWP2A H3-3B TRPS1 SIM2 APH1A CLVS1 CYP3A5 PLEKHO2 DENND1A RHOC JOSD1 EGFR SNX33 RETSAT MAML1 EID1 ZNF444 E2F3 CTDSPL2 ENG GBA1 PHF21A KLF11 FPGS MRAS
GM2A SMAP2 BLTP3A ATP11C ESS2 SOCS5 CREB1 MANEAL SETD6 KDM6B ROCK2 DESI2 DCP1A KCNK15 NOP2 UBP1 MACF1 MIEF2 MTF2 VSTM2L PRRT4 CNOT8 JAZF1 ARPIN TULP4
RCAN2 FBXO46 CHST10 PPM1L CCND3 L3MBTL3 MFAP3 GPR158 CHD6 ING1 ZNF704 USP47 AMMECR1 THRAP3 CLNS1A ZFP36L2 ZNF292 MARCHF1 HNF4A C4orf54 PCLO AHCYL2 PSD2 PDE7B CDK6
OTUD3 TIPARP ATCAY MIER2 RHBDD1 ZBTB8A MAP3K11 WNT9A PXK CALN1 PPARGC1A NKAPD1 SLC39A9 RELN PLXNB2

microRNA family: miR-138-5p
